aromatic amino acid family biosynthetic process (GO:0009073)
Saccharomyces cerevisiae, YeastEnrichr library GO Biological Process 2018

Set type: genes annotated to a Gene Ontology biological process

Genes (11):
ARO4 HIS6 TRP3 ARO2 TRP5 TRP2 TRP4 ARO7 TRP1 ABZ1 ARO3
